Organism: Mus musculus
Source: miEAA, miRBase Seed family mature

microRNAs (1):
mmu-miR-6939-3p

microRNA set: CUCACUU
